# A172

Organism: Homo sapiens
Source: Harmonizome dataset COSMIC Cell Line Gene CNV Profiles
Set type: cell line
Association: gene-cell line associations by copy number variation of gene across cell lines
Measurement: copy number variation by microarray

A immortal human brain-derived cell line cell that has the characteristics: Human cell line derived from glioblastoma. TKG0183(Deposited from Tohoku Univ.). (Cell Line Ontology, CLO_0050637)

Low copy number (8):
FUBP3, LOC100272217, ASS1, FGF13, PTEN, IFNA8, IFNA1, IFNE
